Organism: Caenorhabditis elegans
Source: WormEnrichr library Coexpression Predicted GO Molecular Function 2018
Set type: genes predicted for the term from their co-expression with genes already linked to it

Genes (199):
Y39G8C.2, wht-6, C06A8.6, wht-8, F21F3.2, fog-3, acdh-8, F25F2.1, scrm-6, T15B12.2, C03C10.2, abt-5, Y71G12B.27, K06H7.8, C10G11.8, F53C3.1, C05C12.1, nte-2, fut-5, mctp-1, C52E4.7, cysl-4, cdc-25.4, C56A3.8, W03A5.1,
pck-3, ttbk-2.2, spe-44, F23C8.8, Y106G6D.4, rnh-1.1, B0218.5, marc-1, ZC581.7, F38E1.3, R13H9.6, cul-3, dhhc-12, F57B9.8, T21G5.1, C27A7.5, D2024.1, T06C10.3, frk-1, spe-8, C14C10.1, kin-14, ZK666.8, R10D12.10, F36H12.9,
ZK507.3, M05D6.1, mps-3, Y47G6A.13, Y69F12A.1, C09D4.3, Y38H8A.4, T05C12.1, T05F1.8, C34B2.3, ant-1.4, best-6, best-12, paf-1, F37A4.5, ZK177.2, D2045.5, scrm-7, wht-5, C50F4.10, glna-3, ttbk-2.1, kin-5, uggt-2, F32B4.2,
Y65B4A.9, spe-4, ZK507.1, K09E4.1, spe-6, Y92H12A.2, spe-55, hsp-4, best-11, ben-1, aqp-3, T09B4.7, T11F8.4, F26A1.4, spe-21, clp-3, H05L14.1, C33F10.12, C35E7.10, Y73B6A.1, tag-314, R05H5.4, clp-6, ant-1.3, C26E6.1,
ZC581.2, Y106G6E.1, htas-1, elo-7, best-26, acl-13, best-10, elo-8, ZK945.8, T19D12.5, hecw-1, ubc-24, kin-21, F26A1.3, C56G2.5, F23C8.7, C50H2.7, dot-1.3, W06F12.3, spe-41, ssp-19, nape-2, Y71F9AL.2, C18H7.4, ZK622.1,
anp-1, cpb-2, abt-1, Y116A8C.24, C55C3.4, tag-191, C28A5.6, gskl-2, K11C4.1, ZK354.2, nkb-2, C27D6.11, cbs-2, T25B9.5, scrm-8, spe-10, scrm-5, mib-1, ZK970.8, Y69E1A.3, F59A6.4, F33D11.7, Y43C5B.2, F59A3.8, Y44A6D.5,
fer-1, twk-37, C25A8.5, cyn-2, T25B9.4, tag-344, F26E4.5, obr-2, ZK596.2, cpb-1, F35C11.3, marc-2, T05A7.6, F41G3.5, wht-4, K09B11.5, B0207.7, kin-35, his-70, kin-24, C14A4.13, F53A2.11, M7.7, ttbk-8.1, F22B3.8,
Y52D5A.2, best-25, B0524.2, ZK354.6, hasp-2, W02B12.12, catp-4, ttbk-8.2, W03G9.5, C55C3.8, tag-329, C09B9.85, klp-17, C27D8.1, kin-26, kmo-2, C55B7.10, C49C8.1, R11E3.1, sulp-6, C08F8.6, K07A3.3, exl-1, W01B6.5

Set: non-membrane spanning protein tyrosine kinase activity (GO:0004715)
